abnormal pronephric tubule morphology
Xenopus laevis, Xenbase phenotype annotations

Any unspecified morphological anomaly of the pronephric tubule, such as, for example, abnormal shape or colour.

Identifier: XPO:0102467
Synonyms: abnormal morphology of pronephric tubule

Genes whose perturbation gives this phenotype (10):
- cdkn1a.L (cyclin-dependent kinase inhibitor 1A L homeolog): mRNA injection PMID:20539739
- cdknx.L (cyclin-dependent kinase inhibitor xic1 L homeolog): mRNA injection PMID:20539739
- dnmbp.L (dynamin binding protein L homeolog): morpholino injection PMID:30863317; CRISPR PMID:30863317
- dnmbp.S (dynamin binding protein S homeolog): morpholino injection PMID:30863317; CRISPR PMID:30863317
- fzd8.L (frizzled class receptor 8 L homeolog): morpholino injection PMID:21059920
- fzd8.S (frizzled class receptor 8 S homeolog): morpholino injection PMID:21059920
- invs.L (inversin L homeolog): morpholino injection PMID:21059920
- invs.S (inversin S homeolog): morpholino injection PMID:21059920
- ssbp2.L (single-stranded DNA binding protein 2 L homeolog): morpholino injection PMID:37794075
- ssbp2.S (single-stranded DNA binding protein 2 S homeolog): morpholino injection PMID:37794075
